# PMC8528285-pbio.3001085.s010.xlsx-Fig 8C-MLX 3T3 MLX

Organism: Homo sapiens
Source: Enrichr library Rummagene transcription factors
Set type: gene sets mined from supplementary tables of open-access papers
Resource: https://rummagene.com/

Genes (508):
GLUL, OPCML, RSPO3, PCDHA3, ZZZ3, SHB, MYO16, MBD3, CHRFAM7A, RIMBP2, DAAM2, MLLT10, DOK5, TMPRSS11F, UBE2QL1, NAMPT, PLAGL1, PCDHA9, BMP5, TOP1, MFGE8, CITED2, ADAMTS19, CAMTA1, C2CD5,
IGF1R, TRABD2B, PPM1A, PHOSPHO1, XYLT1, CIART, AURKA, YY1, NOL4, DNAH11, ELMO1, JAKMIP1, TRIM65, DPP10, TSHZ2, GOT2, OLFM4, WDFY4, SLC16A7, NALF1, LCP2, CCDC60, TTL, UTRN, ADRA1A,
KLF8, PHACTR3, JADE1, KCNH1, HS3ST5, SLC1A6, PER1, SLC35F3, RANBP17, ANGPTL2, SLC24A2, SLC24A4, SYT14, ANKLE1, PDZRN3, WSCD1, LAPTM4A, TMTC2, NTRK2, SPOCK1, SV2B, SP140, BHLHE40, SOX5, FREM3,
TRIM35, EPHB1, PHACTR1, CRYBG3, PCDH15, ATRNL1, FOXO3, GNPNAT1, BLCAP, PCDHA8, SLAMF6, ASXL3, SPINK14, HS3ST3A1, KIRREL3, OPA3, CAMKMT, VSTM4, EIF4E2, TWIST2, IGSF21, ST8SIA1, PPP1R13L, DYNC1I1, NOL10,
SLC25A36, SLC5A7, PPP1R14C, MYH1, MYH2, CACNA2D3, SMO, SRGAP1, LIN7A, MACROD2, BPIFA2, SHC4, CCDC178, RFX5, ITLN2, YWHAZ, PIGQ, ZPBP, PLCB3, ASIC4, METTL8, CCDC149, PLBD2, CHRM3, BFSP2,
TBX5, ATP8A2, GRM8, RALGPS1, NRXN3, NOS1, ABCG2, NTM, SCN11A, CDH13, NHS, ABCC9, KCNQ3, TAFA1, SYT9, KCNJ6, DHRS7, POLR2L, CACNA1E, UMODL1, DAB1, PRMT1, SCN2A, ATF7, COPS7A,
CADM1, ATF5, SP110, SRRM1, ADCY1, RBFOX1, VPS45, UMOD, DDX50, GOLT1B, SLC44A5, SNTG2, AFF3, INTS7, KCNMB2, NFE2L2, LHFPL3, ATP2B2, SPTLC3, TRPA1, TAFA4, SYNPR, CAPN13, SLAMF1, TRDN,
PPP1R14B, RBPJ, TCERG1L, FMN2, NSA2, MYT1L, ASIC2, ANO5, NUP62, IGSF5, NTRK3, PKM, KCNC2, ARF6, NEMF, SRD5A1, ZNF423, BCL2L11, CD244, POLR1G, ASTN2, CCN1, GRIP1, NRGN, AJAP1,
GADL1, XPOT, CATSPERB, CARD11, APBB1IP, TRIM11, ORAI2, PRKN, LMBRD1, RPP14, NRXN1, TAGAP, PTPRN2, SCN10A, PCDHA5, PLXNA4, KLHL29, NRG1, SLC24A3, GNG12, NLRC3, CCNG2, TENM3, TAFA2, SLC35F1,
TSHZ3, SULT1C2, GRIK3, ITLN1, DDHD2, COL22A1, USH2A, DCC, DSCAM, ANXA7, MUC5AC, CDC42, RGS7, EDAR, PCDHAC1, INSYN2B, PCSK2, NAV3, L3MBTL4, NSUN2, GLP1R, SACK1B, FBN2, RPS29, DNAH9,
FHIT, GPR158, AXL, COL6A5, CSMD2, JADE2, HSPA8, SDK2, EID1, PRKCB, GMFB, KLF11, CALN1, RNH1, TENM4, SDK1, PFKFB3, BPIFA1, PLCB1, BRINP3, PROX1, CADPS, CNTN4, SOX6, RABEP2,
ST6GAL2, FLI1, CACNA1A, SLC39A14, CD63, PCDHA11, GP2, TMEM178B, TMEM132E, GALNT14, FRMPD4, ATP10B, KIF26B, GPR26, IFFO2, HES1, GPC5, SH3BP5, FAT3, EFCAB6, CCND2, HHAT, SLC6A11, LMCD1, ABCA6,
SLC25A21, IQSEC3, ST6GALNAC6, SNRNP35, DPP6, HS3ST4, DBP, ST8SIA2, GAPDH, APBA2, HS3ST2, REPS2, ACOXL, PCP4, LRFN2, DLGAP1, DHX37, MYO3B, EEF2, IQCJ, DGKB, MALT1, VGLL4, RYR3, CHST15,
PRELID2, PTPRT, LRRN1, MOB3C, ADAMTS17, ITGA9, ANO2, MTHFD2L, ODAD4, OTUD7A, UNC79, SLCO5A1, KCNK9, CPXM2, U2AF1, ANKAR, EPM2A, RAB27B, LRRIQ3, LAMA1, SEC24A, PRKCQ, ABCB5, CLSTN2, LY9,
CACNG3, ANO4, DPF3, DSCAML1, FBXO33, SERPINA5, EYA1, GFM2, LDB2, TMEM72, SAMD5, PLD5, TRPM8, ABCA1, HMGA1, PKHD1, KCTD16, CDH4, CHRNA7, PRDM16, AGBL1, PPP1R17, CHRNB3, KIF6, SP140L,
GRIN2A, USP29, ALK, CES5A, DLG2, NUP205, STXBP6, ANKS1B, RPH3A, DOCK2, CHST9, TMEM125, WWOX, LMO1, AVEN, CNTNAP4, SYT1, STAMBPL1, KLHL14, IRAK1BP1, TRIM42, MTUS2, TMEM132D, ELMOD1, INSC,
LIPG, KCNN2, IL1RAPL2, DNAH8, GRID1, RGS6, A2M, SH3RF3, TACR1, PTPRZ1, ARHGEF2, ARL5B, EBF1, PCDHA10, B3GALT5, TMEM132B, NEGR1, FSHR, NYAP2, NPAS3, KLF10, UST, PRIMA1, CNTNAP2, MEGF6,
PRXL2A, LRRC59, PCDHA2, RAN, SLC43A2, ITPRID1, IQGAP2, ADCY2, FGF14, EDN3, ST6GALNAC3, TXNIP, SLC4A4, DUSP6, CADPS2, RECQL, EIF5, REG3G, MAGI1, CLVS2, LRRC3B, SCGB3A2, PPP2R2B, IRF2BPL, TSPAN4,
VAT1L, RBM19, PIK3IP1, PCDHA6, ADAMTSL1, NKAIN2, LMO3, KDM6B, SLC22A2, SNTG1, HECW1, CSMD1, PCDHA7, CPNE4, CNTN5, SPAG16, ABCA13, TIAM1, MYH8, UBASH3A, RAPGEF5, SORCS3, LHCGR, DCAF17, UNC13C,
NSUN6, PARP2, ZMAT4, DNER, ADAMTS18, PKIB, COL25A1, ANKRD28, GRIN2B, REXO2, PCDHA1, SLC12A9, RFX6, MEGF10, ACTR3B, HS6ST3, STK32B, KCNMA1, CLNK, PAK5, SYT16, PPFIBP2, MID1IP1, PDE1C, SLC13A1,
MEPE, CSTF1, HYDIN, ARRDC4, NELL1, PDIA5, TMEM108, GABRG3

Study: PMC8528285
